# GOBP_REGULATION_OF_CIRCADIAN_SLEEP_WAKE_CYCLE_WAKEFULNESS

Organism: Homo sapiens
Source: MSigDB 2026.2.Hs, GO biological process

regulation of circadian sleep/wake cycle, wakefulness

Members (6):
- HCRTR2 (hypocretin receptor 2)
- NLGN1 (neuroligin 1)
- CRH (corticotropin releasing hormone)
- NPS (neuropeptide S)
- CARTPT (CART prepropeptide)
- PTGER1 (prostaglandin E receptor 1)

Exact source: GO:0010840
